nucleus (part 1 of 2)
Macaca mulatta, Gene Ontology annotations

A membrane-bounded organelle of eukaryotic cells in which chromosomes are housed and replicated. In most cells, the nucleus contains all of the cell's chromosomes except the organellar chromosomes, and is the site of RNA synthesis and processing. In some species, or in specialized cell types, RNA metabolism or DNA replication may be absent.

Identifier: GO:0005634
Synonyms: cell nucleus
Parent terms: is a intracellular membrane-bounded organelle
Child terms with annotated genes: nuclear envelope (354); nuclear microtubule (1); nuclear lumen (3471); nuclear inclusion body (9); germ cell nucleus (15); pronucleus (16); nuclear protein-containing complex (1273)
Aspect: cellular component
Further genes annotated only to more specific terms: 959
Evidence codes: EXP inferred from experiment; IBA biological aspect of ancestor; IDA direct assay; IEA electronic annotation; ISS sequence or structural similarity

Genes annotated directly (25):
- REL (REL proto-oncogene, NF-kB subunit): is active in, IBA | part of, IEA
- HIF1AN (hypoxia inducible factor 1 subunit alpha inhibitor): located in, IEA | colocalizes with, IEA | is active in, IBA
- NELFA (negative elongation factor complex member A): is active in, IEA | located in, IEA
- ANG (angiogenin): located in, IEA; ISS | is active in, ISS
- CASP14 (caspase 14): located in, IEA | part of, IEA
- IRF2BPL (interferon regulatory factor 2 binding protein like): is active in, IBA | located in, IDA (part of neuron; part of arcuate nucleus of hypothalamus) PMID:17627301; IEA
- CHD1 (chromodomain helicase DNA binding protein 1): located in, IEA | is active in, IBA | part of, IEA
- MT1E (metallothionein 1E): is active in, IBA | located in, ISS
- GSN (gelsolin): colocalizes with, IEA
- IRF7 (interferon regulatory factor 7): located in, IEA | is active in, IBA | part of, IEA
- CRABP2 (cellular retinoic acid binding protein 2): is active in, IBA | located in, IEA | part of, IEA
- NFKBIL1 (NFKB inhibitor like 1): located in, IEA; ISS | is active in, IBA; IEA
- OAS1 (2'-5'-oligoadenylate synthetase 1): located in, ISS | is active in, IEA
- PARG (poly(ADP-ribose) glycohydrolase): is active in, IBA | part of, IEA
- MTUS2 (microtubule associated scaffold protein 2): is active in, IBA | part of, IEA
- GAPDH (glyceraldehyde-3-phosphate dehydrogenase): located in, IEA | part of, IEA
- TRIM5 (tripartite motif containing 5): located in, EXP PMID:17156811; IEA
- IL33 (interleukin 33): located in, IEA | part of, IEA
- RELB (RELB proto-oncogene, NF-kB subunit): is active in, IBA | located in, IEA | part of, IEA
- QKI (QKI, KH domain containing RNA binding): located in, IEA | is active in, IBA; IEA | part of, IEA
- DDX11 (DEAD/H-box helicase 11): located in, IEA | is active in, IBA | colocalizes with, IEA
- TRIM15 (tripartite motif containing 15): located in, IEA; ISS | is active in, IEA
- SHMT2 (serine hydroxymethyltransferase 2): is active in, IEA | located in, IEA
- ANKLE1 (ankyrin repeat and LEM domain containing 1): located in, IEA | colocalizes with, IEA
- RERE (arginine-glutamic acid dipeptide repeats): located in, IEA | is active in, IBA | part of, IEA

Genes annotated directly: located in, IEA (2344):
A0A1D5Q151, A0A1D5Q8F9, A0A1D5Q9P6, A0A1D5QBC4, A0A1D5QUK8, A0A1D5QVT1, A0A1D5QVW9, A0A1D5QYU5, A0A1D5QZV0, A0A1D5QZW7, A0A1D5R225, A0A1D5R8D2, A0A1D5RBT1, A0A1D5RDF2, A0A1D5RGM0, A0A1D5RGU8, A0A5F7Z8J8, A0A5F7ZAL9, A0A5F7ZF74, A0A5F7ZIA4, A0A5F7ZRN1, A0A5F7ZUD2, A0A5F7ZYM5, A0A5F8A5A0, A0A5F8AB41,
A0A5F8ABB8, A0A5F8ACL2, A0A5F8AK74, A0A5F8ALZ7, A0A5F8AM90, A0A5F8ATV9, AATF, ABHD14B, ABL1, ACACB, ACAD11, ACAD9, ACBD6, ACD, ACOT13, ACSS2, ACTB, ACTL6A, ACTL6B, ACTL7A, ACTN4, ACTR2, ACTR3, ACTR5, ACTR8,
ADAD1, ADAD2, ADAM19, ADAR, ADARB1, ADCY10, ADCY4, ADRA1A, ADRA1B, ADRB2, ADRM1, AEBP2, AFF1, AFF2, AFF3, AFF4, AFG2A, AFMID, AGBL5, AGER, AGFG1, AGL, AGO2, AHCTF1, AIFM1,
AIFM2, AIMP2, AIPL1, AK6, AKAP13, AKAP17A, AKAP7, AKT1, ALKBH2, ALKBH3, ALKBH4, ALKBH5, ALOX5, ALS2, ALX1, AMDHD1, AMIGO2, ANAPC1, ANAPC13, ANAPC16, ANAPC4, ANAPC5, ANAPC7, ANKHD1, ANKRD11,
ANKRD16, ANKRD17, ANKRD37, ANKRD49, ANKRD6, ANKS1B, AP5Z1, APAF1, APC, APLP2, APOBEC3C, APOBEC3F, APP, APPBP2, APPL1, APPL2, AQR, AREG, ARHGAP11A, ARHGAP19, ARHGAP35, ARHGAP39, ARHGDIA, ARID1A, ARID1B,
ARID2, ARIH2, ARK2N, ARL2, ARL2BP, ARL4A, ARL4D, ARMC8, ARMCX3, ARPC1A, ARPC1B, ARPC3, ARRB2, ASB10, ASCC2, ASCL1, ASCL2, ASCL3, ASCL4, ASCL5, ASH1L, ASH2L, ASL, ASPA, ASPM,
ASXL1, ASXL2, ASXL3, ATE1, ATF1, ATOSA, ATOSB, ATP1B4, ATXN7L3, AURKAIP1, AZIN1, AZIN2, BABAM1, BABAM2, BACC1, BAG6, BANP, BAP1, BARD1, BAZ1A, BAZ1B, BCAS2, BCAS3, BCL10, BCL2,
BCL6, BCL6B, BCL9, BCL9L, BCLAF1, BCLAF3, BECN1, BGLAP, BICRA, BICRAL, BIN1, BIRC5, BIVM, BKGD, BLZF1, BMI1, BMS1, BNIPL, BOK, BOP1, BORCS8, BPTF, BRCC3, BRD8, BRMS1,
BRMS1L, BRSK1, BSPRY, BTAF1, BTBD7, BTK, BTRC, BUB3, BUD13, BUD23, BUD31, C10H20orf204, C12orf5, C15H9orf78, C19H19orf33, C1D, C1H1orf174, C1QBP, C2H3orf38, C9orf72, CACNA1A, CACTIN, CAD, CALCOCO1, CALR,
CAMK1, CAMK1D, CAMK2N2, CAMKK1, CAMKK2, CAMKMT, CAPG, CAPN2, CAPN3, CAPN7, CARM1, CASC3, CASK, CASP2, CASP3, CASP6, CASP8, CASP9, CATIP, CAVIN1, CBFB, CBLL1, CBS, CBWD3, CBX1,
CBX2, CBX3, CBX4, CBX5, CBX6, CBX7, CBX8, CCDC62, CCDC86, CCDC89, CCER1, CCHCR1, CCN5, CCND2, CCNY, CCS, CD2BP2, CD74, CDADC1, CDC14A, CDC14B, CDC16, CDC26, CDC27, CDC40,
CDC45, CDC5L, CDC73, CDCA8, CDK5R1, CDK5RAP3, CDKN2AIP, CEBPA, CECR2, CELF1, CENPC, CENPE, CENPI, CENPK, CENPL, CENPM, CENPN, CENPO, CENPS, CENPT, CENPW, CENPX, CEP164, CEP290, CEP43,
CEP57, CERS2, CERS3, CERS4, CERS5, CERS6, CFAP299, CFAP36, CFAP68, CGRRF1, CHAMP1, CHD9, CHML, CHMP4B, CHMP5, CHP1, CHP2, CHTF8, CHUK, CIAO3, CIAPIN1, CIBAR1, CIDEA, CIDEC, CIMAP3,
CLDN19, CLIC1, CLIC3, CLIC4, CLN3, CLNS1A, CLOCK, CLSPN, CLSTN1, CMAS, CMIP, CMYA5, CNBP, CNOT1, CNOT10, CNOT11, CNOT2, CNOT3, CNOT4, CNOT6L, CNOT7, CNOT8, CNOT9, COMMD1, COMMD3,
COPS2, COPS3, COPS4, COPS5, COPS6, COPS7A, COPS7B, COPS8, CPLX2, CPNE1, CPNE2, CPNE3, CPNE7, CPSF1, CPSF2, CPSF3, CPSF4, CPSF4L, CPSF6, CPSF7, CRADD, CRCP, CREB1, CREBBP, CREBZF,
CREM, CRHBP, CRIPTO, CRNKL1, CRYBG2, CRYGB, CRYGC, CRYM, CSE1L, CSRP1, CSTB, CSTF1, CSTF2, CSTF2T, CSTF3, CTC1, CTDP1, CTDSPL2, CTNNA1, CTNNA2, CTNNBIP1, CTNNBL1, CTPS1, CTPS2, CTR9,
CTSG, CUEDC2, CUL2, CUTC, CWC15, CWC22, CWC25, CWC27, CWF19L1, CWF19L2, CXXC1, CYB5R4, CYCS, CYGB, CZIB, DACT1, DAZAP2, DBF4, DBF4B, DBX1, DBX2, DCAF12, DCAF6, DCAF7, DCAF8,
DCK, DCP1A, DCP1B, DCP2, DCTPP1, DCUN1D2, DCUN1D4, DDB1, DDB2, DDIT3, DDN, DDX1, DDX19A, DDX20, DDX23, DDX24, DDX28, DDX39A, DDX39B, DDX41, DDX5, DDX54, DDX59, DDX6, DERA,
DES, DESI1, DFFA, DFFB, DGCR8, DGKI, DGKQ, DGKZ, DHCR24, DHRS2, DHX15, DHX16, DHX32, DHX33, DHX35, DHX38, DHX8, DHX9, DIAPH1, DIAPH3, DIP2B, DIS3, DKC1, DLC1, DLD,
DLG1, DLST, DMAP1, DMP1, DNA2, DNAAF4, DNAJA1, DNAJA3, DNAJB11, DNAJB2, DNAJB5, DNAJC1, DNAJC14, DNAJC17, DNAJC2, DNAJC27, DNAJC7, DOCK10, DOK1, DPF1, DPF2, DPH3, DPY30, DQX1, DR1,
DRG1, DRG2, DSG1, DSP, DTNB, DTNBP1, DTX3, DTX3L, DUS1L, DUSP10, DUSP11, DUSP12, DUSP18, DUSP21, DUSP23, DUSP26, DUSP29, DUSP3, DUSP8, DVL2, DYNC1I1, DYNLL1, DYNLT3, DYNLT4, DZIP1,
E2F1, E2F2, E2F3, E2F4, E2F5, E2F6, E2F7, E2F8, EAF1, EAF2, ECSIT, EDC4, EED, EEF1AKMT2, EEF1E1, EEF2, EEFSEC, EEIG1, EFCAB6, EFNB1, EFTUD2, EID1, EID2, EID2B, EID3,
EIF2B5, EIF2S1, EIF3E, EIF3G, EIF3K, EIF4A3, EIF4E, EIF4G1, EIF5A, ELAC2, ELL, ELL2, ELL3, ELOA, ELOB, ELOC, ELP1, ELP2, ELP4, ELP6, EME1, EME2, EML3, EMP2, EMSY,
ENOPH1, ENY2, EP300, EP400, EPB41, EPC1, EPC2, EPHX4, EPM2AIP1, EPN3, EPS15L1, ERBB2, ERBB4, ERBIN, ERCC3, ERCC4, ERCC5, ERCC6L2, ERCC8, ERGIC2, ERICH6, ERRFI1, ESF1, ESRP1, ESRP2,
ESS2, ETV6, EVC2, EVI5L, EXOSC1, EXOSC10, EXOSC2, EXOSC3, EXOSC4, EXOSC5, EXOSC6, EXOSC7, EXOSC8, EXOSC9, F6RTA2, F6SX23, F6XRN0, F6YCJ6, F6YRS3, F7DM39, F7DWN8, F7GX65, F7HC96, F7HHF9, F7HPQ7,
F7HPQ9, F7HT04, FAAP100, FAAP24, FAM107A, FAM110A, FAM47E, FAM9B, FANCA, FANCC, FANCF, FANCG, FANCM, FAT1, FBL, FBP1, FBP2, FBXL17, FBXL4, FBXL5, FBXO11, FBXO7, FBXW11, FER, FERMT2,
FGD2, FGF10, FGFR1, FGFR2, FHL1, FHL3, FHL5, FHOD1, FIP1L1, FIRRM, FIZ1, FKBP3, FKBP4, FKBP5, FKBP6, FKTN, FLAD1, FLNA, FLT4, FLYWCH1, FNBP1L, FOXH1, FOXP1, FPGT, FRA10AC1,
FRAT1, FRK, FSD1, FSD2, FST, FSTL3, FTSJ1, FTSJ3, FUBP1, FZR1, G3BP1, G7N316, GABPB1, GADD45GIP1, GATAD2A, GATAD2B, GCAT, GCDH, GCH1, GCK, GCKR, GDF15, GEM, GEMIN6, GEMIN8,
GEN1, GET1, GFI1, GINS1, GINS2, GINS3, GINS4, GLMP, GLRX, GLRX2, GLYR1, GNA13, GNAI1, GNB5, GNL3L, GON4L, GON7, GPATCH3, GPKOW, GPN1, GPN3, GPS1, GPS2, GRAP2, GRB2,
GRK5, GRM1, GRWD1, GSK3B, GSKIP, GTF2A1, GTF2A1L, GTF2A2, GTF2E1, GTF2E2, GTF2F1, GTF2F2, GTF2H1, GTF2H2, GTF2H3, GTF2H4, GTF2H5, GTF3C4, GTF3C5, GTF3C6, GTPBP4, GYG1, GYG2, GZMA, H2AC25,
H2AC7, H2AZ1, H9H3J4, HAPSTR1, HARBI1, HAT1, HCFC1, HCFC2, HCK, HCLS1, HDAC1, HDAC10, HDAC11, HDAC2, HDAC3, HDAC4, HDAC5, HDAC6, HDAC8, HDAC9, HDGFL3, HDLBP, HDX, HECA, HELB,
HELZ, HEMK2, HERC2, HEXD, HEXIM1, HEXIM2, HHEX, HIC2, HINT3, HIP1, HIRA, HJURP, HLX, HMGB3, HMGN5, HMGXB3, HMGXB4, HMOX1, HNRNPA0, HNRNPA1L2, HNRNPA2B1, HNRNPA3, HNRNPAB, HNRNPD, HNRNPDL,
HNRNPH1, HNRNPH3, HNRNPLL, HORMAD1, HORMAD2, HOXA4, HOXB13, HOXB4, HOXC12, HOXC4, HOXD12, HOXD4, HPD, HPSE, HR, HSP90AB1, HSPA12A, HSPB3, HTATSF1, HTRA2, HTT, HUS1, HYLS1, HYPK, ICE2,
IDE, IER5, IFI16, IFIH1, IFT27, IFT74, IGF2R, IGFBP3, IGFN1, IKBKB, IKBKE, IKZF1, IKZF2, IKZF3, IKZF4, IKZF5, IL16, IL37, ILF2, ILF3, ILK, IMP3, IMPDH1, IMPDH2, INAVA,
INCA1, INIP, INO80, INO80C, INO80E, INPP4A, INPP5K, INTS10, INTS12, INTS13, INTS2, INTS3, INTS4, INTS5, INTS6, INTS7, INTS9, IPO11, IPO13, IPO7, IPO8, IPO9, IRAK1BP1, IRF2BP1, ISY1,
ITCH, ITGAE, ITGB1BP1, ITGB3, ITGB3BP, ITK, ITPR3, ITSN2, IVNS1ABP, JAK1, JAK2, JMJD1C, JMJD7, JUN, JUNB, JUND, KANSL1, KANSL2, KANSL3, KARS1, KAT14, KAT2A, KAT2B, KAT5, KATNBL1,
KAZN, KBTBD2, KBTBD6, KBTBD7, KCTD10, KCTD13, KDM1B, KDM3A, KDM3B, KDM6A, KDM6B, KDR, KEAP1, KHDC4, KIF14, KIF22, KIF2C, KLF5, KLHL22, KLHL23, KLHL7, KLK1, KMT2A, KMT2B, KMT2C,
KMT2D, KMT2E, KRT16, LACC1, LAGE3, LARP7, LBR, LCOR, LDB2, LEF1, LEO1, LGALS12, LHPP, LIG4, LIN54, LIN9, LIPT2-AS1, LMNA, LMNB1, LOC100424620, LOC100424957, LOC100429350, LOC106993426, LOC106994494, LOC106995411,
LOC106995413, LOC106995447, LOC106995677, LOC106995770, LOC114669758, LOC114674074, LOC693283, LOC693577, LOC693602, LOC693756, LOC693887, LOC693908, LOC693939, LOC695267, LOC695847, LOC698724, LOC698764, LOC700344, LOC701962, LOC702124, LOC703455, LOC703593, LOC703832, LOC703985, LOC705507,
LOC706140, LOC708923, LOC710110, LOC710748, LOC710897, LOC711104, LOC711440, LOC711616, LOC712294, LOC712661, LOC713490, LOC714188, LOC717304, LOC717978, LOC718749, LOC719351, LOC720024, LOC720791, LOC721718, LONP2, LOXL2, LOXL3, LRP1, LRR1, LRRC10,
LRRC41, LRRIQ1, LRWD1, LSM10, LSM11, LSM2, LSM3, LSM4, LSM5, LSM6, LSM7, LSM8, LUC7L, LUC7L2, LUC7L3, LUZP1, LYAR, LYN, MACO1, MACROD1, MACROD2, MAD1L1, MAD2L1, MAGI3, MAGOH,
MAGOHB, MALT1, MAML1, MAML2, MAML3, MAP1S, MAP2K1, MAP2K7, MAP3K20, MAPKAP1, MAPKBP1, MAT2B, MAU2, MAX, MBD2, MBD3, MBIP, MBLAC1, MBNL1, MBNL2, MBNL3, MBTPS2, MCC, MCL1, MCM10,
MCMBP, MCRS1, MDM2, MDM4, MEAF6, MED10, MED11, MED12, MED12L, MED13, MED13L, MED14, MED15, MED16, MED17, MED18, MED19, MED20, MED21, MED22, MED23, MED24, MED25, MED26, MED27,
MED28, MED29, MED30, MED31, MED4, MED6, MED7, MED8, MED9, MEFV, MEGF8, MEIOSIN, MEN1, MEPCE, METTL1, METTL13, METTL21C, METTL4, METTL5, METTL6, MEX3A, MEX3B, MEX3C, MEX3D, MFAP1,
MFAP3L, MGMT, MGRN1, MICAL2, MICAL3, MID1, MID2, MIDEAS, MIER1, MIER2, MIER3, MIF4GD, MINDY3, MIPOL1, MIS12, MIS18BP1, MKRN2, MLH1, MLKL, MLLT1, MLLT11, MLLT3, MMP12, MMP14, MMS19,
MMS22L, MN1, MNAT1, MND1, MNDA, MNS1, MOCS2, MORF4L1, MORF4L2, MOV10, MPHOSPH10, MPHOSPH6, MRE11, MRGBP, MRI1, MRPL19, MSANTD4, MSI1, MSL1, MSL3, MTA1, MTA2, MTA3, MTAP, MTMR2,
MTREX, MUC1, MUSTN1, MVB12A, MVB12B, MYBBP1A, MYH9, MYLK2, MYO1C, MYO6, MYPN, MYSM1, MYZAP, NAA10, NAA11, NAA15, NAA20, NAA30, NAA38, NAA50, NABP1, NABP2, NAF1, NAMPT, NANOS2,
NANOS3, NAP1L5, NARF, NASP, NAV2, NBN, NCAPD2, NCAPD3, NCOA5, NCOA6, NCOR1, NCOR2, NDC80, NDRG1, NDRG2, NDUFAF3, NEDD4, NEDD9, NEK1, NEK6, NEK9, NEMF, NF2, NFATC2IP, NFKB2,
NFKBIA, NFRKB, NFU1, NFYA, NFYB, NGDN, NHEJ1, NHP2, NIBAN2, NIF3L1, NIP7, NIPBL, NME7, NME8, NMI, NOB1, NOC2L, NOC3L, NOC4L, NOCT, NOL10, NOL11, NOL7, NOSTRIN, NOTCH1,
NOTCH2, NOTCH3, NOTCH4, NOX4, NPAS2, NPEPPS, NPLOC4, NPM1, NR2C2, NR2C2AP, NR2E1, NR5A1, NR5A2, NRBF2, NRIP2, NSRP1, NT5C, NTMT1, NTMT2, NUAK1, NUB1, NUBP1, NUBP2, NUCKS1, NUCLEOLIN,
NUDCD1, NUDT1, NUDT12, NUDT16L1, NUDT21, NUDT6, NUF2, NUFIP2, NUMA1, NUP153, NUP160, NUP205, NUP35, NUP42, NUP43, NUP98, NUSAP1, NUTF2, NXPE3, NXT1, NXT2, OAS3, OCRL, OGA, OGDH,
OGFOD1, OLA1, OLFM2, OLIG1, OOEP, ORC1, ORC2, ORC3, ORC4, ORC5, ORC6, OSBPL2, OSER1, OSGEP, OTP, OTUD4, OTUD5, OVGP1, P2RX6, PABPN1, PAF1, PAGE4, PAGR1, PALLD, PAN2,
PAN3, PAPSS1, PARP1, PARP2, PARP3, PARP4, PARPBP, PARVA, PASD1, PATZ1, PBRM1, PCBD1, PCF11, PCGF1, PCGF2, PCGF3, PCGF5, PCGF6, PCID2, PCNA, PCYT1A, PDC, PDCD11, PDCD6, PDGFRA,
PDLIM4, PDPK1, PDZD2, PELI1, PER1, PES1, PFDN2, PFDN4, PFKM, PFN3, PGBD1, PHACTR1, PHB1, PHB2, PHF20, PHF20L1, PHF21A, PHF5A, PHLPP1, PHLPP2, PIAS1, PIAS2, PIAS3, PIAS4, PIBF1,
PICALM, PIDD1, PIERCE1, PIF1, PIH1D1, PIK3C2A, PIK3C2B, PIK3CB, PIK3R1, PIK3R2, PIK3R5, PIM1, PINK1, PIP, PIP4K2A, PIP4K2B, PIP5K1A, PIR, PITPNA, PKD1, PKDREJ, PKHD1, PKN1, PKN2, PKN3,
PLA2G4B, PLAAT1, PLCB1, PLCB3, PLCB4, PLCD4, PLD4, PLEKHA1, PLEKHA2, PLEKHF1, PLEKHG4B, PLEKHO1, PLRG1, PLSCR3, PLSCR4, PLTP, PMCH, PMF1, PML, PMS2, PNCK, PNMA5, PNN, PNRC1, POLA1,
POLA2, POLD2, POLD3, POLD4, POLE, POLE2, POLE3, POLI, POLN, POLR1A, POLR1B, POLR1C, POLR1D, POLR1F, POLR2A, POLR2B, POLR2C, POLR2D, POLR2E, POLR2F, POLR2G, POLR2H, POLR2I, POLR2J, POLR2L,
POLR2M, POLR3A, POLR3B, POLR3C, POLR3D, POLR3E, POLR3F, POLR3G, POLR3GL, POLR3H, POLR3K, POP1, POP4, POT1, POU2AF1, POU2AF3, POU2F1, POU2F2, POU2F3, POU3F1, POU3F2, POU3F3, POU3F4, POU4F1, POU4F2,
POU5F1, POU6F1, POU6F2, PPIE, PPIL1, PPIL2, PPM1D, PPM1G, PPM1H, PPP1CA, PPP1R13L, PPP1R16B, PPP1R7, PPP2R3C, PPP4R3A, PPP4R3B, PPT1, PPWD1, PQBP1, PRAG1, PRC1, PRDM11, PRDM9, PRDX1, PRDX5,
PRDX6, PREB, PREP, PRKCA, PRKCB, PRKCD, PRKCE, PRKCG, PRKCI, PRKCZ, PRKD1, PRKD2, PRKN, PRM1, PRMT6, PRMT7, PROP1, PRPF19, PRPF3, PRPF31, PRPF38A, PRPF38B, PRPF4, PRPF8, PRR19,
PRRC2A, PRSS23, PRUNE1, PSEN1, PSMA3, PSMB8, PSMC1, PSMC3, PSMC3IP, PSMC4, PSMC5, PSMC6, PSME3, PTGES2, PTHLH, PTK2B, PTK6, PTOV1, PTPN11, PTPN14, PTPN20, PTPN23, PTPN6, PTPRE, PTPRN,
PUF60, PURA, PYDC2, PYGO1, PYGO2, PYHIN1, PYROXD1, QRICH1, QTRT1, RAB3IP, RAC1, RAD1, RAD21, RAD21L1, RAD23A, RAD23B, RAD50, RAD51, RAD51AP1, RAD51B, RAD51C, RAD51D, RAD9A, RAD9B, RAE1,
RAG2, RAI14, RALBP1, RALGAPA1, RALGAPA2, RALGDS, RAMAC, RAN, RANBP17, RANBP3, RANBP3L, RANBP6, RANBP9, RAP1GDS1, RAPGEF1, RAPGEF5, RARS1, RAVER1, RAVER2, RB1, RB1CC1, RBBP5, RBBP7, RBBP8, RBKS,
RBL1, RBL2, RBM14, RBM15B, RBM17, RBM19, RBM22, RBM23, RBM24, RBM25, RBM3, RBM39, RBM42, RBM45, RBM8A, RBMX, RBMX2, RBMXL1, RBMXL2, RBPMS, RBPMS2, RCBTB1, RCC1, RCC2, RCOR1,
RCOR2, RCOR3, RD3, REC8, RECQL, RERG, REXO2, RFPL1, RFPL4A, RFWD3, RGS13, RGS17, RGS20, RGS7, RGS8, RHOA, RIDA, RING1, RIOX1, RIOX2, RIPK3, RIPPLY2, RIT2, RMDN3, RMI1,
RMI2, RNASEH2B, RNF10, RNF11, RNF112, RNF113A, RNF114, RNF14, RNF151, RNF17, RNF187, RNF2, RNF216, RNF220, RNF34, RNF38, RNF8, RNGTT, RNPC3, RO60, ROCK2, RPA1, RPA2, RPA3, RPE65,
RPL10L, RPL15, RPL22, RPL23A, RPL36AL, RPL5, RPP21, RPP25, RPP25L, RPP30, RPRD1A, RPRD1B, RPS13, RPS19, RPS27, RPS27L, RPS6KA2, RPS6KA4, RPS6KA5, RPSA, RRM1, RRM2B, RRP12, RRS1, RSBN1L,
RSF1, RSL24D1, RSPO1, RSRP1, RTF1, RTKN2, RTRAF, RUFY2, RUVBL1, RUVBL2, RWDD3, RYK, S100A11, S100A12, S100P, SAAL1, SACS, SAE1, SAP130, SAP25, SAP30, SARNP, SARS1, SART1, SART3,
SAV1, SAXO6, SBDS, SCAF8, SCAI, SCAND1, SCAND3, SCAPER, SCARF2, SCRN1, SDCBP, SDCBP2, SDE2, SDR16C5, SELENBP1, SEM1, SEPSECS, SEPTIN2, SEPTIN7, SERGEF, SERPINB10, SERPINB9, SERTAD4, SESN1, SESN2,
SESN3, SETBP1, SETD1A, SETD1B, SETD5, SETX, SF3A1, SF3A2, SF3A3, SF3B1, SF3B2, SF3B4, SF3B5, SF3B6, SFN, SFR1, SFRP4, SFSWAP, SGF29, SGO1, SGTA, SH2B1, SH3BGRL, SH3BGRL3, SH3BP1,
SH3BP4, SH3RF2, SHFL, SHOC2, SHPRH, SIAH1, SIAH2, SIN3A, SIN3B, SIPA1, SIRAL1, SIVA1, SKAP1, SKIC2, SKIC3, SKIC8, SKP2, SLBP, SLC11A2, SLC25A16, SLC30A9, SLC39A11, SLC39A9, SLC5A5, SLC7A6OS,
SLFN14, SLFN5, SLIRP, SLU7, SLX1A, SLX4, SMAD1, SMAD2, SMAD3, SMAD4, SMAD5, SMAD6, SMAD7, SMAD9, SMARCAL1, SMARCC1, SMARCC2, SMARCE1, SMC2, SMC3, SMG5, SMG6, SMG7, SMOX, SMPX,
SMTNL1, SMU1, SMUG1, SMURF2, SNAPC3, SNAPC4, SNAPC5, SNF8, SNRK, SNRNP200, SNRNP25, SNRNP27, SNRNP35, SNRNP40, SNRNP70, SNRPA, SNRPA1, SNRPB, SNRPB2, SNRPC, SNRPD1, SNRPD2, SNRPD3, SNRPE, SNRPF,
SNRPG, SNRPN, SNTG1, SNU13, SNUPN, SNW1, SNX10, SOCS1, SOCS7, SOHLH1, SOHLH2, SOX12, SOX2, SOX5, SOX7, SP110, SP140L, SPAG7, SPAG8, SPAST, SPATA2, SPATA22, SPATA4, SPC24, SPC25,
SPDL1, SPDYA, SPEG, SPHK1, SPHK2, SPIB, SPIN1, SPIN4, SPMIP6, SPO11, SPOP, SPRY2, SPRYD4, SPTBN1, SQSTM1, SRA1, SRC, SRCAP, SREK1, SRFBP1, SRGAP2, SRP19, SRP54, SRRM1, SRRM2,
SRRT, SRSF2, SRSF7, SRSF9, SSB, SSRP1, SSU72, SSUH2, ST13, STAP1, STAU2, STEEP1, STIMATE, STK24, STK3, STK36, STK38, STK40, STN1, STPG1, STPG4, STRADA, STRADB, STRBP, STRIP1,
STT3A, STUB1, STYX, SUDS3, SUGP1, SUGP2, SUGT1, SUN1, SUPT16H, SUPT3H, SUPT5H, SUPT6H, SUPT7L, SUPV3L1, SURF6, SUZ12, SVEP1, SYCE1, SYCE3, SYCP2, SYCP2L, SYCP3, SYF2, SYK, SYNPO2,
TADA1, TADA3, TAF1, TAF10, TAF11, TAF12, TAF13, TAF1D, TAF1L, TAF2, TAF3, TAF4, TAF4B, TAF5, TAF5L, TAF6, TAF6L, TAF7L, TAF8, TAF9, TAF9B, TAFA2, TAGLN3, TAL2, TARDBP,
TATDN1, TAX1BP3, TBC1D1, TBL1X, TBL1XR1, TBL1Y, TBP, TBPL1, TBPL2, TBX15, TCEAL1, TCEAL7, TCF12, TCF25, TCF3, TCF4, TCF7, TCF7L1, TCF7L2, TCIRG1, TCTN3, TDP2, TEAD2, TEAD3, TELO2,
TENM4, TENT2, TENT4A, TENT5B, TENT5C, TEP1, TERF1, TERF2, TERF2IP, TERT, TFAM, TFIP11, TFPT, TGFBR1, TGM2, TH, THAP10, THAP12, THAP4, THOC1, THOC2, THOC5, THOC6, THOC7, THRAP3,
THUMPD2, TIMELESS, TIPIN, TJP2, TJP3, TLCD4, TMEM115, TMEM131L, TMPO, TNFAIP1, TNIK, TNIP1, TNK2, TNNI2, TNNI3K, TNP1, TONSL, TOP1, TOP1MT, TOPBP1, TOPORS, TOR1AIP1, TPP2, TPPP, TPR,
TPT1, TPX2, TRA2A, TRA2B, TRADD, TRAF4, TRAPPC12, TRAPPC2, TRERF1, TREX1, TRIM10, TRIM11, TRIM14, TRIM16, TRIM17, TRIM21, TRIM22, TRIM23, TRIM25, TRIM27, TRIM28, TRIM32, TRIM34, TRIM35, TRIM36,
TRIM38, TRIM39, TRIM4, TRIM41, TRIM45, TRIM46, TRIM47, TRIM50, TRIM52, TRIM54, TRIM55, TRIM58, TRIM6, TRIM60, TRIM62, TRIM65, TRIM67, TRIM68, TRIM69, TRIM7, TRIM77, TRIM8, TRIM9, TRIML1, TRIML2,
TRIP12, TRIP6, TRIR, TRMT5, TRPM6, TRPM7, TRPS1, TSC2, TSC22D4, TSEN2, TSLIG2, TSLIG3B, TSPY3, TSR1, TSSK6, TTC3, TTC5, TTN, TUB, TUBB, TUBD1, TULP3, TWIST1, TXNDC9, TXNL1,
TXNL4A, TXNL4B, TXNRD1, TXNRD3, TYK2, TYMS, U2AF1L4, U2AF2, UBA2, UBA7, UBASH3A, UBASH3B, UBE2B, UBE2K, UBE2O, UBE3A, UBE4B, UBIAD1, UBQLN1, UBQLN2, UBQLN4, UBR2, UBXN6, UCHL5, UCKL1,
UFL1, UHRF1, UHRF2, UIMC1, UMPS, UNC45A, UNCX, UPF1, UPF2, UPF3A, UPF3B, UPRT, URGCP, USP16, USP21, USP31, USP43, USP44, USP45, USP49, USP50, USP8, UTF1, UTP18, UTP3,
UTY, UXT, VCP, VCPIP1, VEGFA, VEZT, VIRMA, VPS25, VPS37A, VPS4B, VXN, WAPL, WARS1, WAS, WBP11, WBP4, WDFY1, WDHD1, WDR11, WDR12, WDR13, WDR18, WDR33, WDR37, WDR48,
WDR5, WDR62, WDR74, WDR77, WDR82, WDR83, WDTC1, WWC1, WWOX, WWP1, WWP2, WWTR1, XAB2, XPA, XPO6, XPO7, XPOT, XRCC3, XRCC4, XRCC5, XRCC6, YAE1, YAF2, YEATS4, YJU2,
YTHDC1, YTHDF2, YWHAB, YWHAE, YWHAG, YWHAZ, YY1, YY2, ZBED4, ZBTB12, ZBTB14, ZBTB17, ZBTB2, ZBTB20, ZBTB24, ZBTB25, ZBTB26, ZBTB32, ZBTB33, ZBTB34, ZBTB35, ZBTB37, ZBTB39, ZBTB44, ZBTB45,
ZBTB49, ZBTB6, ZC3H10, ZC3H15, ZC3H4, ZC3H6, ZC3H7A, ZC3H7B, ZC3H8, ZC3HAV1, ZCCHC7, ZCCHC8, ZCRB1, ZDHHC20, ZFP2, ZFP36, ZFP36L1, ZFP36L2, ZFP42, ZFP69, ZFR, ZFTA, ZMAT2, ZMAT4, ZMAT5,
ZMIZ1, ZMIZ2, ZMYM2, ZMYM3, ZMYND15, ZNF148, ZNF157, ZNF175, ZNF200, ZNF214, ZNF224, ZNF225, ZNF226, ZNF232, ZNF233, ZNF234, ZNF235, ZNF26, ZNF264, ZNF268, ZNF281, ZNF285, ZNF302, ZNF317, ZNF318,
ZNF319, ZNF337, ZNF346, ZNF347, ZNF350, ZNF382, ZNF383, ZNF41, ZNF44, ZNF45, ZNF454, ZNF461, ZNF467, ZNF480, ZNF497, ZNF510, ZNF512, ZNF512B, ZNF532, ZNF541, ZNF547, ZNF548, ZNF563, ZNF567, ZNF572,
ZNF575, ZNF576, ZNF579, ZNF580, ZNF586, ZNF592, ZNF593, ZNF605, ZNF606, ZNF610, ZNF613, ZNF618, ZNF622, ZNF625, ZNF627, ZNF630, ZNF639, ZNF648, ZNF649, ZNF660, ZNF683, ZNF687, ZNF706, ZNF71, ZNF740,
ZNF75A, ZNF766, ZNF776, ZNF787, ZNF805, ZNF821, ZNF83, ZNF84, ZNF879, ZNF880, ZNF92, ZNHIT1, ZRANB2, ZRANB3, ZRSR2, ZSWIM1, ZW10, ZYX, ZZZ3

Genes annotated directly: located in, IEA | is active in, IBA (853):
RBM7, TCF21, LPXN, LMX1B, PPP1R13B, NKX2-5, SPRTN, KLF4, ARNT, PRKDC, RXRG, ZNF19, KDM5A, GLI3, LMO4, NR4A3, MAPKAPK5, BAZ2A, ZNF180, SCAF4, SFMBT1, ZNF444, TSPYL1, LHX4, DNMT3B,
CSNK2A2, SSBP4, ATAD2B, ZNF211, SP1, NFATC4, CLP1, BUB1B, KDM1A, RFX5, TLK2, ID4, PLAGL1, KDM2A, TNPO1, SH3BGRL2, ZNF546, STAG3, ESCO1, BRD4, ERCC2, IRF2, HIF3A, ZUP1, GLI1,
ZNF275, RAD17, FOXN3, ZNF280C, TSPYL2, TNFAIP3, ZNF354C, ZNF407, TCF23, GTF2I, BEX4, ZNF711, SERTAD2, XRCC1, SRPK2, PTBP3, PAPOLA, RORC, ZNF536, API5, ILRUN, SATB1, VRK3, RBM10, GMEB1,
YEATS2, IRF2BP2, SETDB2, ZNF484, BAZ2B, RBM6, FOXA3, THRA, MEF2D, LOC693860, ESRRG, JADE1, RGS22, WRNIP1, TNKS2, MUS81, ZNF662, TP53BP2, CDIN1, SRF, URI1, L3MBTL1, RSRC1, IRF3, ZNF217,
DCLRE1C, ZC3H14, UBTF, ZFPM2, NONO, PPARGC1B, HNF1A, BIRC2, CLK2, MITF, FOXP4, ZNF121, NACC1, CDYL, TFEB, LOC693803, SREBF2, PRDM1, LOC710661, EYA3, SENP6, ZNF326, SSBP3, ZNF384, LOC709083,
ECPAS, KIN, KDM5D, PLAA, CAMTA2, RRP1, USP4, ING3, KLHL31, ZNF280D, ZNF564, BNC2, ETV7, ST18, RASSF1, CDK6, ATOH8, ARID4B, FBH1, CSRNP1, HIC1, USP10, RARA, TSPYL5, ZNF362,
LARP6, SMC4, TP53BP1, SMG1, MEIS1, MCMDC2, MEIS3, TIAL1, ZNF658, MYCL, MAF, FOXJ3, CCNH, SCML1, SS18L1, MAPK4, CRBN, ZNF551, NR2F6, NAP1L4, ZSCAN9, UBXN2B, TIA1, RFX4, ZNF410,
NUDT5, MLLT6, ZNF276, ZNF189, PSME4, NXF1, RARG, PRRX1, CHAF1A, H2BC12, ERG, PHC3, ZNF250, DNMT1, DDX31, TRIM24, PTPN22, SF3B3, PARP12, INKA2, ETV1, TP63, JPT1, ADK, MECOM,
NFIX, ZNF23, FBXO32, ZNF569, APBB3, ZNF197, LOC106992761, SMARCB1, MIS18A, ZHX2, BRWD1, RANGAP1, PPP2R5C, ZNF385B, NACC2, U2SURP, CEBPB, LOC706619, CHD8, DMTF1, PARK7, DNAJC9, ZC3H3, ZNF207, HEYL,
SIRT2, ISL1, GADD45A, XIAP, FOS, PRDM15, ZNF134, ZBED1, LOC693611, ING5, ZNF142, KMT5B, DLGAP5, TFAP4, RITA1, ZNF292, MBD6, LOC698860, GPBP1L1, PTBP2, ZNF416, FLI1, ZNF644, ZNF423, ZNF827,
PTPA, DUSP16, ZNF521, HES7, RFX3, CELF6, ZNF852, CC2D1A, ZNF335, DUSP2, SUMO1, FAF1, MACROH2A1, SIRT5, ZNF420, PYCARD, SP3, SWAP70, CHAF1B, ZNF24, ZNF227, NR4A1, BRD9, REXO1, SMARCAD1,
ZFP1, ZNF483, ANKRD1, SETD4, USP37, MEF2A, LIG1, USF2, ZXDC, CCNDBP1, TFDP1, RBPJ, VEZF1, BACH2, DCUN1D1, NFE2L2, TNPO2, TESMIN, EBF4, HPF1, ZMYND11, GADD45G, TRNAU1AP, SPI1, TLE1,
ATF2, STK17A, RUNX1T1, IQGAP1, ELF1, ZNF786, KLHL15, IPPK, EWSR1, SETDB1, SREBF1, UBAP2, ZBTB1, NFATC3, FEM1B, CIB1, STAT5B, RBFOX3, MCM4, ZNF568, RNF40, MEF2C, ECT2, CHD2, PHF23,
ASF1B, USP11, ZNF689, RFX2, ZNF385D, KDM5C, URM1, NCBP3, HIPK2, CLK4, ANP32E, FMR1, ZNF341, ZNF287, JMJD6, THAP1, CDK3, ING2, FANK1, TC2N, METTL14, REV3L, VRK2, ZNF577, MRTFA,
HES1, PRDM8, MCM7, S100PBP, MLX, NSMCE1, ARID4A, HEY2, ERFL, PDS5A, APOBEC3B, ALDH7A1, RBFOX2, PKNOX1, NR1D1, POLDIP2, GTF3C2, RBM38, ZNF7, IFI35, APOBEC3A, MZF1, MEIG1, UBA1, EIF6,
IRAK1, LIMK2, RFX6, SAP30BP, ZSCAN12, CEBPZ, ZNF638, ZNF37A, CDK10, WT1, NFYC, SMYD3, NKX2-2, IRF4, CDCA7L, TPRKB, SCMH1, ADNP, GATA6, KIF23, PMS1, SMC1A, IRF8, H2AZ2, JRK,
HSF1, HIPK1, DBR1, ZNF471, PDS5B, MCM9, EGLN2, ASCC1, TLK1, LOC100429607, ZNF574, MXD1, SMARCA2, ZNF239, SPOCD1, HMBOX1, MYT1L, PBX1, ZNF667, CRTC3, POGZ, LOC709576, NMD3, XRN2, ZNF18,
ZNF557, SETD6, CCNT2, SETD2, EMX1, FOXO3, HDGFL2, DEK, NCOA1, RPAIN, SP2, LANCL2, KLF17, EHF, ATM, CSNK2A1, ZNF3, RYBP, SMC5, GPBP1, CSNK1E, ZNF446, ZFY, TOP2A, CCNE1,
ZNF229, TGIF1, NAB2, EMX2, ZNF215, UBAP2L, ZNF177, STK11, BHLHE40, AKT2, BEND6, MSH2, APTX, OGG1, ZNF629, ANP32A, DIDO1, MECP2, PPM1A, PAPOLG, RBAK, PGR, ATF7, COPRS, RGCC,
SF1, PARN, ZNF107, ZNF154, ESPL1, TICRR, CILK1, IRX3, VRK1, MBD4, SIX3, ZNF584, ZNF692, MTF2, BCORL1, PPP2R5D, ZNF70, PAX6, IRF5, TLE2, RTEL1, ZNF552, TCEA3, ARID5B, MAD2L2,
GATA5, NR1D2, ZNF502, SLC2A4RG, TSC22D3, ZNF680, FGF1, PHIP, CCNT1, ZFHX3, DLX2, GMEB2, DEAF1, SUV39H1, DROSHA, DMRT1, ZNF385C, GABPA, AGAP2, ZNF300, FUBP3, TBR1, L3MBTL2, HMG20B, ZNF768,
ZGLP1, POLK, STK17B, MYOG, MYCBP2, FAM120B, BATF3, ZNF2, TBX3, NSMF, GATAD1, PAX5, NFIB, ZC3HC1, ZNF793, TRIP4, CHD1L, ETV2, SCML2, ETV4, NSD1, TXN, MIDN, CSRP3, ZBTB18
